# atms (antimeros)

Organism: Drosophila melanogaster
Source: ChIP-Atlas target genes
Method: ChIP-seq peaks within 5 kb of the transcription start site, averaged over public experiments; at most 1,000 genes are listed

Genes ranked by mean peak score (1000):
ORY, Gpa2, zyd, isoQC, CG5969, CG32428, Ir20a, emc, kl-5, mRpS33, CG31279, Fntb, CG14881, Ubc6, Mef2, EcR, Cyp6w1, Hsp70Bc, Hsp70Bbb, Hsp70Bb, Pino, mtSSB, CG6126, CG31287, CG34268,
CG44666, CG43711, CG43710, CG43709, robo2, Ent1, hts, Sema1a, sgll, CG34384, CG31473, CG2993, Reg-2, CG13893, RNASEK, Lsp1beta, Pp1-Y1, CG42649, Dif, IP3K1, CkIIalpha-i3, CG13896, CG13895, FASN2, CG17261,
Swim, aus, edl, aurA, Hsp70Ab, Hsp70Aa, CG3281, Rgk1, CG11961, mab-21, His4:CG33909, His4:CG33905, His4:CG33903, His4:CG33901, His4:CG33889, His4:CG33887, His4:CG33885, His4:CG33883, His4:CG31611, His3:CG33866, His3:CG33863, His3:CG33860, His3:CG33857, His3:CG33854, His3:CG33851,
His3:CG33848, His3:CG33845, His3:CG33842, His3:CG33839, His3:CG33836, His3:CG33833, His3:CG33830, His3:CG33827, His3:CG33824, His3:CG33821, His3:CG33818, His3:CG33815, His3:CG33812, His3:CG33809, His3:CG33806, His3:CG33803, His3:CG31613, His2B:CG33910, His2B:CG33908, His2B:CG33906, His2B:CG33904, His2B:CG33902, His2B:CG33900, His2B:CG33898, His2B:CG33896,
His2B:CG33894, His2B:CG33892, His2B:CG33890, His2B:CG33888, His2B:CG33886, His2B:CG33884, His2B:CG33882, His2B:CG33880, His2B:CG33878, His2B:CG33876, His2B:CG33874, His2B:CG33872, His2B:CG33870, His2B:CG33868, His2A:CG33865, His2A:CG33862, His2A:CG33850, His2A:CG33847, His2A:CG33844, His2A:CG33841, His2A:CG33838, His2A:CG33835, His2A:CG33832, His2A:CG33808, His1:CG33831,
His1:CG33828, His1:CG33825, His1:CG33822, His1:CG33819, His1:CG33816, His1:CG33810, upd2, kek1, CG1142, Usp30, CG16721, IP3K2, pnt, PolE1, shot, CG32816, His4:CG33907, His1:CG33852, His1:CG33807, Ppa, CG8679, Or85f, FER, rho, His4:CG33899,
His4:CG33897, His4:CG33895, His4:CG33893, His4:CG33891, His2A:CG33829, His2A:CG33826, His2A:CG33823, His2A:CG33820, His2A:CG33817, His2A:CG33814, His2A:CG31618, His1:CG33834, raw, wake, CG5966, CG1764, shu, Snap29, CG5554, CG46398, Inos, CG11141, CG11127, RhoL, CG8149,
Tlk, Rala, Sf3a1, Irc, Gale, CG3402, for, ush, RpS23, CG8468, kek4, CG15482, cbt, TM4SF, CG4882, smid, SMSr, Psc, Svil, ida, Ubi-p63E, Sc2, Gr63a, Ccz1, Lamtor4,
CG6006, mRF1, CG9426, p, mRpL19, CG8036, CG31493, CG31248, CG10068, sav, p53, Ublcp1, Lrch, CLIP-190, Ctns, Hsp70Ba, CG5608, alphaTub84B, Tailor, Dpck, lola, CG9003, CG34228, CG13198, bnl,
CG31459, CG9733, CG9682, CG34299, CG18404, D19B, D19A, CG7386, CG43293, CG10274, CG32982, pyd, CG33226, CG30287, CG30286, CG30283, srp, Maf1, not, bora, CG4174, CG13380, Eip75B, Elp6, nkd,
Dic1, CheA87a, CG10939, CG43389, Prx2, Abd-B, CG4020, Cyp6a9, Cyp6a21, Cyp6a20, Cyp6a19, sut2, sut1, slv, rgn, ec, Vps28, CG1888, cic, sra, Bin1, tou, CG12078, Act5C, Jheh3,
Jheh2, Jheh1, CG43069, CG18190, sea, fabp, Mrp4, Lasp, Dab, CG43954, grh, Myo31DF, CG7384, CG6094, stx, ras, CG17698, Df31, Ac3, Ntan1, Vps24, Suv3, Ser8, MP1, CG30065,
ATP8A, CG30089, nemy, Toll-7, Wdr62, Tsp, Cyp4e2, Cyp4e1, Cyp4ad1, cnc, CG43107, unc-5, InR, tai, Dscam1, dco, Tnpo, Su(z)2, Sox100B, Sf3b6, CG33798, pxb, glec, CG3358, wuc,
CG42663, CG12836, CG12831, by, kuz, DJ-1alpha, CG9932, B4, CG43103, MESR3, IFT46, Atac2, ImpL2, CG46460, fru, CG1092, TAF1C-like, MESK2, Fkbp14, CG46395, par-1, mei-W68, betaTub56D, CG7744, CG43338,
tara, LanB2, tna, Fuca, CG11714, CG11050, Sesn, Prosap, CG46429, Alg3, bcd, Ama, kay, fig, capt, Tango14, sli, milt, betaTub60D, CG17652, CG17646, spin, Jhe, CG30095, msi,
stg, CG45544, aqz, Mettl3, KrT95D, IscU, CG8379, CG8369, shop, htk, Unc-115a, Thor, CG12236, Vha16-1, Trap1, Dyrk2, Bap170, Vps33B, MED28, Fur1, CG4553, yin, Pdk1, CG2930, bbg,
Tina-1, CG3770, CG3760, CG30427, CG2811, CG15861, sotv, lbk, Cib2, CG10731, RapGAP1, Rbsn-5, Piezo, PAPLA1, Acbp1, Oatp74D, CG6333, lms, Obp57e, Obp57d, Mlh1, LRP1, Cpr57A, CG30148, CG14757,
CG13430, BORCS7, pyx, dl, CG5050, CG33229, CG12290, CG6933, CG17145, CG7747, Atg9, pont, alpha-Est10, Sirt6, Nuak, CG42656, CG42524, Tfb1, CG8617, Arc2, Arc1, mrj, SIFaR, CG7798, CG32181,
Adgf-A2, Adgf-A, Pvf3, SP1029, Shmt, CG3726, CG7920, mRpS28, GEFmeso, CG5327, CG5323, CG42697, CG10927, Paics, CG34393, pira, Agpat1, Ten-m, IntS14, CG5080, CG31038, CG14341, kraken, drongo, CG7408,
CG4291, CG13949, shn, ru, Galphai, CG43439, CG32388, CG8927, skd, Pdss2, Moe, CG10584, ptc, eEF1gamma, CG13917, CG5084, CG10910, pdm3, CG14947, spartin, smash, Mob2, opa, Rgk2, Pepck2,
Pepck1, Chd64, CG45087, CG1146, nanos, CG5835, CG11779, CG14589, Sam-S, Nhe1, CG13229, CG42788, SCaMC, Mvl, Cortactin, CG31663, CG15358, AnxB9, scyl, bun, Mbs, Diap1, CG42329, fray, CG7694,
ast, S, Atg4a, Eip78C, sesB, CG44403, Ant2, cora, CG7137, chrb, pnr, Nplp4, E(spl)m4-BFM, E(spl)m3-HLH, E(spl)m2-BFM, CG4238, CG33543, CG15353, Taldo, SERCA, RhoGAP18B, Galphas, CG3735, jar, Orct2,
Orct, CG9743, Ir10a, spir, scpr-C, RpL3, E(spl)mbeta-HLH, E(spl)malpha-BFM, CG6693, CG6689, CG17726, Vha36-2, Cam, CG44002, CG31698, CG31145, CG15404, mew, comt, CG15742, Wnt4, pkaap, crp, CG17329, CG12863,
wnd, Rubicon, CAH3, muc, Obp69a, Ncc69, MFS14, CG13857, CG13856, ps, Pde11, ex, Baldspot, rpr, CG41562, CG40813, CG43175, CG14322, Tig, Fic, Pde8, Gdh, drn, tun, scrib,
plum, CG8249, CG8032, rut, eEF1alpha1, ERp60, koko, cpo, Wdr37, Vti1b, Vha100-2, CG14325, CG14323, AttD, Ste:CG33247, Ste:CG33245, Ste:CG33244, Ste:CG33243, Ste:CG33242, Ste:CG33241, Ste:CG33240, Ste:CG33239, Ste:CG33238, Ste:CG33237, Ste:CG33236,
Hex-A, smp-30, jvl, ena, GstE12, Fatp3, CG7362, CG3894, CG12848, yem, Esyt2, Ctl2, Cftr, Idgf6, GstD6, GstD5, GstD4, GstD3, GstD2, GstD1, aop, Men-b, CG6051, CG34347, whd,
trsn, kibra, Galphaq, CG7530, CG45086, CG32944, CG31528, Pef, sqz, mbc, Nup98-96, Nsun5, CG42359, tud, nrv1, Pu, CG4286, ome, nclb, kst, Taf5, Drsl6, Drsl1, CG4914, CG43121,
CG30016, CG30015, CG14969, scf, Rac1, Rabex-5, Acat2, sty, l(2)k09913, Rox8, Pisd, Fib, Den1, CG8490, CG6000, CG5986, CG34021, CG3085, Atg6, CARPB, CG14327, CG14326, CG14324, Sur-8, CG42824,
CG42823, CG42798, CG34280, CG34279, CG6912, cn, aux, CanB2, CG46385, CG31710, arx, RpL26, CG6843, CG3902, Men, CG12730, shep, Vrp1, Dad, CG30281, CG30280, Mzt1, CG32299, CG32298, snu,
Sid, CG42296, CG33346, Spn, Gs1, CG32295, CG3164, numb, Itpr, Jhbp13, CG16820, puc, SpdS, Calr, CG9427, CG8319, tomboy40, bin3, Plzf, PLCXD, Exn, CG6785, CG6770, pyr, CheA56a,
CG30122, Xrp1, Lrr47, Fatp1, CG43693, sisA, Nmdmc, Mst85C, Kdm2, ttk, Ip6k, cher, CG42779, CG34278, chn, spz, GstS1, CG43935, CG30456, gish, osk, Snoo, CG7231, Gadd45, Adk3,
Sgs8, Sgs7, Sgs3, CG7512, CG33500, CG33272, vir-1, LanA, CG33946, ap, Indy, brat, Hil, CG9945, Reg-5, Orc4, ETH, CG12849, ben, Ste12DOR, Wdr92, Prestin, CG5290, hdly, Samuel,
yellow-e3, robl37BC, bark, RpL30, His4:CG33881, His4:CG33879, His4:CG33877, His4:CG33869, His1:CG33864, His1:CG33849, His1:CG33846, His1:CG33843, His1:CG33840, His1:CG33837, His1:CG33813, His1:CG33804, His1:CG33801, His1:CG31617, GILT1, Dpm3, CG31960, CG14377, CG14374, snRNP-U1-C, gukh,
dnk, Smu1, Syp, Gbs-70E, bab2, CG5853, CG46313, CG14253, mIF2, Ppn, CG8306, CG5089, CG2233, Pgk, Bacc, foxo, cu, Ugt302K1, Ugt302E1, Ugt302C1, Mec2, HP1D3csd, CG4757, CG33253, Traf4,
BaraA2, CG4744, BaraA1, Sema5c, lama, Klp64D, Cyt-c1, CG46456, cv-d, SNF4Agamma, Hmt-1, Wnt5, jumu, CG31406, CG7017, Gdap2, CG18577, Orc1, Drat, Cyt-b5, pes, Sirup, CG7227, CG6293, Vsx1,
CG7900, cwo, CG1850, Jupiter, Zaf1, CG14711, CG14710, TwdlF, Socs36E, CG5783, CG34305, CG17681, CG15155, CG14642, Npc2b, mub, Nedd4, Edc3, mor, Hel89B, Atet, dap, CG10459, Spn28F, Pvr,
CG7991, CG43057, CG14277, tkv, CG43254, sprt, Best1, CG44439, CG14760, mgl, Tsp42Eg, Tsp42Ef, PCB, Ntmt, peo, CG43647, CG30010, cue, Psa, CG9143, CG11788, CG10444, Hers, ppl, lilli,
Spn100A, NTPase, Lac, AcCoAS, Zasp52, Usp47, Sws1, Rad1, DnaJ-1, Cyp309a2, CG33465, SPoCk, NK7.1, cort, Spn27A, Nse1, CG34310, Glut4EF, klar, Hipk, Cypl, CG1354, BORCS6, CG9287, CG6330,
CG32320, Tollo, ZnT63C, CG14968, scra, blow, Mmp2, CG1360, NijB, CG3961, GstE5, GstE4, GstE3, GstE2, GstE10, GstE1, Cyp313b1, rdx, fng, Cyp309a1, Aldh, CG44085, CG31848, conv, Sps1,
Fmo-2, Debcl, CG8547, CG14693, Mmp1, wgn, Tet, Got1, CG13871, CG13868, CG11200, nrm, Mekk1, colt, Tpc2, Taf10b, Taf10, RpL41, NaCP60E, HINT1, CG15399, dlp, RecQ5, Ets21C, CalpA
